# lateral ganglion

Organism: Caenorhabditis elegans
Source: Alliance of Genome Resources curated wild-type expression
Further genes annotated only to more specific terms: 830

The left and right lateral ganglia lie beside the nerve ring in the head. They each contain about (30) neuron cell bodies and send their neuronal processes into the ring at its posterior margin either laterally or ventrally via the amphid commissures and ventral ganglion, but form no local neuropil separate from the nerve ring. The lateral ganglia are in close contact with the lateral hypodermal cords.

Genes expressed here (34):
- acc-1 (Acetylcholine-gated chloride channel subunit acc-1;Ligand-gated ion channel 50): (Nematoda Life Stage, in situ reporter) PMID:26705699
- angl-1 (Endonuclease/exonuclease/phosphatase domain-containing protein): (Nematoda Life Stage, in situ reporter) PMID:28108553
- arrd-15 (Arrestin C-terminal-like domain-containing protein;Arrestin domain-containing protein 15): (Nematoda Life Stage, in situ reporter) PMID:7581455
- C54D10.5 (G-protein coupled receptors family 1 profile domain-containing protein): (Nematoda Life Stage, in situ reporter) PMID:28108553
- ceh-32 (Homeobox protein ceh-32): (Nematoda Life Stage, immunohistochemistry) PMID:11476572
- cle-1 (Collagen alpha-1(XVIII) chain;Endostatin domain-containing protein;Fibronectin type-III domain-containing protein): (Nematoda Life Stage, in situ reporter) PMID:11257122
- daf-1 (Cell surface receptor daf-1): (Nematoda Life Stage, in situ reporter) PMID:10887089
- daf-14 (Smad-related protein daf-14): (Nematoda Life Stage, in situ reporter) PMID:10625546
- daf-4 (Cell surface receptor daf-4;Serine/threonine-protein kinase receptor;receptor protein serine/threonine kinase): (Nematoda Life Stage, in situ reporter) PMID:10887089
- dyf-5 (Serine/threonine-protein kinase dyf-5): (Nematoda Life Stage, in situ reporter) PMID:17420466
- dyn-1 (Dynamin): (Nematoda Life Stage, in situ reporter) PMID:24910101
- efn-4 (Ephrin-4): (Nematoda Life Stage, immunohistochemistry) PMID:12403719
- gpa-2 (Guanine nucleotide-binding protein alpha-2 subunit): (Nematoda Life Stage, immunohistochemistry) PMID:15342507
- kin-29 (Serine/threonine-protein kinase kin-29): (Nematoda Life Stage, in situ reporter) PMID:11832225
- lin-10 (Protein lin-10): (Nematoda Life Stage, immunohistochemistry) PMID:10359617
- mfb-1 (F-box domain-containing protein): (Nematoda Life Stage, in situ reporter) PMID:15507120
- nefr-1 (Protein kinase domain-containing protein): (Nematoda Life Stage, in situ reporter) PMID:31622527
- nhr-50 (Nuclear receptor domain-containing protein): (Nematoda Life Stage, in situ reporter) PMID:10545240
- nhr-66 (Nuclear hormone receptor family member nhr-66): (Nematoda Life Stage, in situ reporter) PMID:10545240
- nhr-84 (Nuclear Hormone Receptor family): (Nematoda Life Stage, in situ reporter) PMID:10545240
- nhx-5 (Sodium/hydrogen exchanger): (Nematoda Life Stage, in situ reporter) PMID:12021279
- nlp-1 (Neuropeptide-like protein 1): (Nematoda Life Stage, in situ reporter) PMID:10676452
- nlp-10 (Neuropeptide-Like Protein): (Nematoda Life Stage, in situ reporter) PMID:11717458
- nlp-16 (Histidine-rich glycoprotein-like): (Nematoda Life Stage, in situ reporter) PMID:11717458
- pes-7 (Calponin-homology (CH) domain-containing protein): (Nematoda Life Stage, in situ reporter) PMID:8364222
- pkc-1 (Protein kinase C;Protein kinase C-like 1B): (Nematoda Life Stage, in situ reporter) PMID:8132661
- qui-1 (Protein qui-1): (Nematoda Life Stage, in situ reporter) PMID:14988722
- rsbp-1 (Abi_C domain-containing protein): (Nematoda Life Stage, in situ reporter) PMID:19923320
- skn-1 (BZIP domain-containing protein;Protein skinhead-1): (Nematoda Life Stage, in situ reporter) PMID:28459841
- srr-10 (Serpentine Receptor, class R): (Nematoda Life Stage, in situ reporter) PMID:28108553
- srr-7 (Gustatory receptor): (Nematoda Life Stage, in situ reporter) PMID:29293491
- tba-1 (Tubulin alpha chain): (Nematoda Life Stage, immunohistochemistry) PMID:7742369
- unc-63 (Acetylcholine receptor subunit alpha-type unc-63): (Nematoda Life Stage, in situ reporter) PMID:15280391
- ZK643.5 (uncharacterized protein): (Nematoda Life Stage, in situ reporter) PMID:7581455

Identifier: WBbt:0005105
Parent terms: is a head ganglion
Child terms with annotated genes: lateral ganglion right (836); lateral ganglion left (837)
